Organism: Homo sapiens
Source: Harmonizome dataset GO Biological Process Annotations 2015
Set type: biological process

Genes (232):
CEP57, SHMT1, NACC1, GPX3, AQP4, KCTD1, EHD3, PPAT, ATG16L1, TWNK, KCNA7, SYT1, SLC34A1, PRF1, GFPT1, ACACA, KCNJ2, USP16, CRYAB, PLN, KCTD12, COLEC12, SCUBE1, OTC, KCTD8,
TRMT61B, LNX1, DHPS, SRR, PRND, AQP11, BAX, RAD51, PRNP, SLC22A1, CAV1, KCNC1, EHD1, OLFM4, KCNS2, SOD2, ALAD, KCNC4, KCNB1, KCTD18, CRTC2, DCTPP1, KCNC2, SCUBE3, PEX11B,
AKR1C1, FAS, TAF10, SPTBN5, EVL, KCNA3, SLC22A6, ALOX5AP, RYR3, ACADL, KCNC3, ANXA6, KCNG3, GJA8, TNFSF11, KCNA5, KCNJ12, LCN2, CHMP4A, CLPP, DPYS, KCTD7, KCTD14, C1QTNF1, DGKD,
RXRA, MFF, MGST1, SFTPC, DNM1L, KCND3, PEX14, MUC20, RBMX, ACADS, MIF, IGHMBP2, LGI1, SHARPIN, AXIN1, TRAF2, TSC2, POLQ, KCNV2, CDH1, ATP5IF1, EHD4, ZBTB1, CRTC3, KCNA2,
PKD2L1, ATL2, TOR1A, ACAT1, SPAST, ALDH5A1, NPM2, ST13, SKI, GLUL, ATL1, GOPC, DPYSL3, P2RX6, KCTD13, CALHM1, GCH1, BRK1, SAMHD1, KCTD11, KCTD10, IMPDH2, ACTN2, RIPK3, CCDC88C,
KCTD15, ITPR3, KCTD9, FBP1, CDA, CHMP2A, SPAG9, CBR4, KCNRG, TOR2A, SCARA5, KCNG1, P2RX3, KCTD20, CRTC1, TYSND1, NLRC4, NLGN1, TRIM72, SHMT2, HSF4, KCNF1, TP63, ALDOA, LNX2,
THG1L, KCTD17, KCTD5, TRPM8, KCNV1, KCNA6, KCTD3, CHMP4B, SLC6A4, NACC2, RXRG, SLC1A1, GNMT, KCTD19, KCTD2, VCP, KCNA10, FGFRL1, CAT, KCNJ10, KCNB2, VWA2, STOM, KCNG4, KCTD4,
CPT1A, CTH, BCL10, IDE, VWF, ADIPOQ, BID, EIF2AK3, DCXR, KCTD16, FIS1, TNFRSF9, GLS, PCBD2, ECT2, ARG1, C1QTNF2, HPRT1, P2RX4, KCTD21, PCBD1, ALDOC, ACOT13, ASIC1, SHKBP1,
ACACB, KCTD6, KCNG2, NAXE, PFKL, P2RX2, C1QTNF7, P2RX1, MICU1, SMARCAD1, KCND1, KCND2, MLKL, KCNS3, KCNA4, ATL3, HMOX1, HAO2, TK1, TOR1B, KCNA1, PNPT1, TNFAIP1, TGM2, RIPK1,
VASP, SLC6A1, ANGPTL4, DECR1, KCNS1, CRYZ, LONP1

Set: protein homooligomerization
The process of creating protein oligomers, compounds composed of a small number, usually between three and ten, of identical component monomers. Oligomers may be formed by the polymerization of a number of monomers or the depolymerization of a large protein polymer. (Gene Ontology, GO_0051260)
Link: http://amigo.geneontology.org/amigo/term/GO:0051260
